Organism: Homo sapiens
Source: Harmonizome dataset Klijn et al., Nat. Biotechnol., 2015 Cell Line Gene Expression Profiles
Set type: cell line
Association: gene-cell line associations by differential expression of gene across cell lines
Measurement: gene expression by RNA-seq

High expression (871):
RDH5, TMEM106B, HKDC1, B3GAT3, RPL13P5, MMP24, NCEH1, ASPHD1, MRPS6, SLC5A3, NDE1, AMBRA1, MALAT1, MMRN2, TRAF7, ZNF341, TMED6, CDHR2, THSD1, UNC93B1, DSTNP2, HS1BP3, PIGG, ABCA7, CMTR2,
SLC41A2, PROCR, METTL15, ZNF213, AGBL2, EDEM2, SLC39A4, EHD1, DAGLA, TMEM219, ROR1, LINC02901, TMEM87B, IL10RB, SLC16A5, RSPH3, CXorf38, ANKMY2, WDR44, TNFRSF6B, STX1B, TK2, RESF1, EML3, CPEB2,
FNDC3B, RTEL1-TNFRSF6B, ANXA4, ALDH3B1, BCAR1, RNPEPL1, ITGB4, TMEM151A, MAP2K3, MYRF, AMN1, BAIAP2L2, HMGCL, ST3GAL5, GALNT7, NAGPA, AKIP1, C12orf75, BIRC3, BACH1, FRYL, LTBR, NAA60, TGFBR2, GALNS,
DNAH1, HSD3B7, ARHGEF18, PAQR7, NMB, TTC32, CLDN1, ARHGEF26, DEMA1, STN1, HTATIP2, SMIM5, GCHFR, MYOF, CUL4B, SLC66A3, HOXB3, GLIS2, CEMP1, EIF6, COG7, VAMP5, ANKRD10, STMN3, IL20RB,
HPCAL1, FCSK, MITD1, ELOB, TTC27, MGAT4B, LOC643770, KYAT1, PTPRH, CFLAR-AS1, PRICKLE3, CEP126, VPS26C, PSMD7, USP54, DAGLB, NTN4, CYB5B, GALE, SGK2, C1QTNF6, ECHDC2, REEP3, ADGRG2, ANKRD11,
PBLD, TRIM25, ATP6V0C, GPRC5A, RNF207, PRPS2, STPG1, CARHSP1, LOC100507283, SLC35D2, CTDNEP1, APPL2, LDLR, OMA1, NEDD4, HIBADH, CPPED1, EML4, AMDHD2, MANSC1, ACAD10, CDIN1, ARHGAP12, OCIAD1, PAFAH2,
SEZ6L2, NAGPA-AS1, SRRM2-AS1, PARD6B, SPG7, TMEM131, TNFSF12-TNFSF13, SMG7-AS1, SLC9D1, MAP1LC3B, MROH6, TKFC, LOC100288798, CRPPA, RER1, BFSP1, LIPH, ADPRHL1, XRCC4, QTGAL, TMEM128, SLMAP, SDHAF2, CATSPER1, IL15RA,
ADAM9, HP11026, TM9SF4, TNFSF13, SPSB2, SLC16A4, MYO18A, RPL13AP20, NTN1, TMEM17, ANKRD10-IT1, VSIG10, TCIRG1, PATL1, GET4, SNX8, RAB10, SREBF1, CASKIN1, HTT, SKAP2, ATG13, SORL1, QPRT, IRS2,
WBP2, MAN2B2, KCTD13, RAB41, TNS3, SOCS6, LBX2-AS1, CLIP4, BAIAP3, PLK1, SEPSECS, GPKOW, TGFA, RELA, SUMO1, VRK2, ZBED5-AS1, SPNS1, GALK2, MAT2A, MYH11, GALNT4, HYI, IMMT, NFE2L1,
NME3, ARMC7, C5, MERTK, PLIN3, MAGT1, NGEF, POC1B-GALNT4, GLTPD2, ACSM3, RNF103, RBM47, C11orf65, IQCN, ITGA10, METTL27, PRKAB1, RBCK1, HAS3, LIPA, VSIR, OSBP, COTL1, TMEM150A, VPS36,
PLA2G15, TRNP1, CCDC6, LYRM1, CFLAR, PXN-AS1, HPS1, SEMA4G, GFPT1, TAPBP, RAET1E-AS1, MEIS2, NLRX1, TMEM129, EZR, CNNM3, FHL2, MYO1C, MUC1, TACC3, SEMA6B, PABIR3, APLP2, BICDL3P, LBX2,
EIPR1, IFITM1, SERTAD2, EPS8, MT-TC, SLC75A1, ALOXE3, STYK1, RHOF, SFR1, RNF10, SBNO2, ITGAM, PLEKHB2, MT-TY, ANKRD13C-DT, TMED4, PRH1, METRN, ADGRG6, XPNPEP1, C12orf60, LGR4, NIPAL1, SCD,
GRAMD1B, TMEM144, ERBIN, MRNIP, FKBP1B, ADCY6, DOK4, STX5, ZMYND8, CORO1B, CCDC163, NOL3, NR2F2, SLC48A1, ERLIN1, ZFYVE27, AARS1, MBP, MLST8, CDH4, JMJD8, MIA2, C10orf55, MIR4701, ORAI3,
TMEM120B, SPATS2L, PKD1L2, TRIM7, VPS11, UQCC4, JPT2, COXFA4L3, POLD4, NCR3LG1, TMX2, DEPP1, FAM53A, KLF3-AS1, ATP8B3, LMO4, MXRA8, HADHB, TMEM87A, DPH6-DT, FLJ21408, MIGA1, CDK2AP2, ARHGAP18, TMT1B,
RSPRY1, TMEM33, FAM234A, AKR7L, BATF2, OSBPL3, NMRAL1, LHX4, FGD6, RALB, TLCD5, PRICKLE1, TGOLN2, ABCC2, HDGFL3, SZT2, PSMD13, PLCH1, SMIM19, LOC100506713, RUSF1, PLA2G4C, ZSWIM5, SLC5A2, LIMA1,
PLBD1, LOC692247, LGALS8-AS1, PXN, RARRES1, CAPS2, BIRC2, LMNTD2, CACHD1, ABCA15P, SIDT2, IST1, FICD, LRRC56, SRGAP3, OCLN, CIAO3, MBTPS2, FANCL, WWP2, SYTL3, CEACAM1, MVP, IDH1-AS1, GIPR,
GJC2, PCNX3, DNASE1L1, PLAU, ARAP2, LITATS1, ANXA1, DNM3, KCMF1, HCFC1R1, HADHA, ZNF213-AS1, SLC3A1, LPCAT3, ITSN1, PPM1B, DNAJC3, RNF19B, SECTM1, SH3BP2, SP140L, BIK, TMEM41B, SPG11, TXNDC9,
GAK, TEKT4P2, NRN1L, NHLRC3, ADAM8, NPRL3, MX2, PTPRF, FKBP2, ATF2, IQSEC2, SPSB3, IGF2BP3, DCUN1D3, ACADS, BABAM2, HFE, SHC1, SEMA3A, VAMP2, BDNF-AS, LACC1, CHKA, DHDDS, MICU1,
NOP10, CHM, C4orf33, MSLN, NBDY, TBC1D14, FIBP, SMYD5, ZDHHC5, HACD1, BIN1, TESMIN, CMIP, GRAMD1C, SEPTIN9, ULBP1, LOC100507501, TXK, VWA1, TMEM14B, TNFAIP2, UGGT1, SNORD103B, PBX4, GNPDA2,
DPP9, SLK, CEP55, ATF3, WDR24, NUDT4, TMEM94, MON1B, KIAA0319L, RTL8A, SHISA5, WNT4, SPOCK1, SPTBN4, LOC100129931, TSR3, DPP9-AS1, TAS2R20, CFL2, EIF3C, GLG1, RNF4, BLOC1S1-RDH5, DDX19B, POLM,
ADAMTSL4, CIB1, C1orf159, TMEM127, SULT1A1, P4HTM, ITSN2, MIR22, ZNF512, GMPPA, MOV10, NFXL1, PTPN1, OSGIN1, NFAT5, TRIM5, VMO1, PTP4A2, FLYWCH1, UACA, ZMIZ2, CLCN7, COG8, PLCXD1, RRAGB,
PSME3IP1, SAMD10, TSPAN4, UNC50, SNHG19, SLC26A1, TMC5, LINC00467, MAP3K11, CNN2, SGSM2, LOC100129046, PYROXD2, CLIP1, STAMBPL1, MAP1LC3B2, CNKSR1, ATXN2L, FAM3C, MAFF, ABHD14B, PCBD1, DZIP3, PTPN4, C11orf68,
INO80E, ARL6IP5, LOC100131564, RETSAT, COA4, CLN3, TRAPPC2L, PEX11G, SLCO3A1, FRRS1, SMIM20, SEMA4B, LRRIQ3, NIT1, TNFRSF10A-DT, MMP11, SYVN1, HNF1A, SP1, MICAL3, PRH1-PRR4, AMHR2, LIF, GNS, PLAAT3,
CTNND1, PLXNB2, MATCAP2, LOC100507412, RNF40, BCL9L, PHETA1, CHRNB1, DPY19L2P3, OTX1, NFKB2, ODAD1, TACC2, JMJD1C-AS1, ZFPL1, MYOM1, GCA, HOXA3, MARF1, PRODH, LOC100506753, INO80, LOC100129215, CLN5, GBF1,
ANKS3, PLPPR3, SLC38A7, UCN, MT-TF, MTMR11, ZC3H6, UBFD1, MCFD2, C1GALT1C1, TIRAP, PKIB, MACF1, TMX2-CTNND1, CHCHD5, PPTC7, RAB26, TENT5B, PLK2, ZBED11, GCNT2, SPATA6L, UEVLD, MBNL2, GDE1,
SLC25A22, NOS1AP, LY6E, CASKIN2, ROM1, PRR13, STX4, TMEM175, TXNDC11, LGALS8, CREB5, TMEM182, CCNB3, RASSF7, LOC100507546, PLAC8, BDNF, INF2, PITPNC1, PPME1, TRIM6-TRIM34, TMEM198B, SGPP2, AP1G1, TGM2,
MMADHC, ARFRP1, TRPV1, MBD6, SIPA1, TRIM6, GRIN2D, ACADVL, HSBP1L1, MATN1-AS1, FGF18, TBC1D17, CDCP1, DENND6A, MNT, ANXA11, VWA5A, MYH15, ALAS1, TMEM267, IFNAR2, ALOX12, SH3TC1, TMOD3, TCF25,
CNKSR3, TLE4, RDM1, AMDHD1, ZFYVE28, BCAS3, SLC39A10, CAMK2N1, MRPS10, HYOU1, LOC100506518, GET1, SAP130, VPS28, SLC35A2, CKAP2, PLCD3, RGS2, RMND5A, RTN3, LRP11, MOK, IFITM3, FOSL1, MOB3A,
ADGRE5, PDXDC2P, PEAR1, GLYCTK, CD2AP, UNC13D, PLEKHA1, NSMCE1, TICAM1, ENDOD1, CLYBL, DTX2, WWC1, NHSL3, ARL6IP1, CCDC22, FLII, ZNF468, MGAT5B, ITFG1, ABCC6, ZFAND6, CLIP2, TMEM179B, LOC399815,
CDC14B, C15orf62, WASHC4, CTTN, RNASEL, TMSB4X, DPAGT1, TRIM78P, TNFRSF1A, APP, YBEY, DCBLD2, LOC730081, TSPAN1, ZNF628, ISG20, SHTN1, VEGFB, NDUFAB1, RAPGEF3, SLC33A1, TMEM135, TNFSF12, SLC30A9, ABCC3,
ID2-AS1, SLC39A1, BFAR, RHBDF2, PLA2G6, NFE2L3, LDLRAD2, SLC35A3, TNFRSF21, ARRB1, DGUOK, FZD5, COX15, KCNK7, SYCE1L, SNX15, SLC37A1, SDF4, GLYR1, ACCS, SYBU, LOC652276, CCDC191, NPEPPS, SIRT7,
TSC22D2, SULT1A2, FAM193A, AP2A2, COX8A, IRAK2, ELF4, CASP9, EPHA2, AKR7A3, ALPK1, DERL2, ATN1, RBMS2, LCORL, KATNIP, PER1, MPV17, PITPNM3, SPRY1, GCNA, YBX3, AZIN2, EIF1B-AS1, KRT18,
ZC3H7A, MMP15, AIFM3, PRDX3, UXS1, LTBP3, LOC100652768, NIPA1, ATG12, CHIC1, TNIP2, DDX47, ECI1, HSPG2, MRPL43, ETFBKMT, ARHGAP24, KIF18A, TRAPPC12, ABCG2, HMMR, DNAJB12, LOC100293704, UGDH, TMEM80,
AP2B1, RRAS, ALG10B, PSMA1, PEX10, WWC3, TRIM47, NT5C2, POFUT2, CHST3, IFIT2, RNF13, DPYSL2, BTN3A1, AP1S3, PTPN14, PATL2, ASPH, NOP14-AS1, TM4SF1, PREPL, CASP8, SCRN1, KLHL36, TUT1,
LDHD, TFPI, RNF181, MAPK11, ABCA3, SUOX, PRICKLE4, SYNGR3, SPATA2L, UROS, HEXIM2, ARMCX5, VAMP8, TRAPPC6B, HDAC9, BICD1, NPR1, EEF1AKMT3, RNF19A, CXCR5, CIMAP1B

Low expression (708):
CIDEB, SETMAR, C14orf119, PABPN1, BCL2L2-PABPN1, SAMD15, CHD8, HECTD1, SKIL, TINF2, PIP4P1, ASPHD2, TOX4, ZNF189, TIMM29, NGDN, MIR635, NOP9, SLC71A3P, KHNYN, DHRS4-AS1, IMPDH1, CFAP157, RPP14, RNF31,
CHRD, GSTM4, SDR39U1, EIF4E3, FKBPL, HNRNPA0, MORC2-AS1, ZNF324B, TET1, COMMD7, NEDD8-MDP1, CIMIP7, RNF8, SDHAF1, TBXAS1, NEDD8, SRPK2, PDCL, APEX1, ZNF326, AARS2, UBAC1, ADCY4, DNMT3B, RUNDC1,
ZNF22-AS1, LOC649330, PRMT5-AS1, SUPT16H, PBRM1, MEIOC, LOC493754, STRN3, PABIR1, SMAD7, NRF1, RABGGTA, TTLL11, LIMK2, TTC5, ACLY, SMAD5, SNORA17B, NEK4, LDHB, IPO4, SRPK1, ZNF324, HNRNPCL1, CHAD,
PRMT5, KLF13, DAD1, PPP5C, INSRR, SNX30, TECTA, PSAT1, LIG3, GMPR, SNPH, SLC6A9, ZNF3, TMEM74B, AP4S1, AREL1, CCNT2-AS1, RPGRIP1, DNAL1, MVB12B, ZMYND19, FBXW2, MDGA1, PREP, TMOD1,
COLQ, REEP2, ZNF746, DHRS4, RBM48, G2E3, LOC339666, CUX1, ZNF8, TFPT, LOC100129781, TMEM165, SENP2, RBM22, ISCA1, KIF3A, PARP2, ZNF133, LCT, ZNF394, INKA1, TMCC1, SAP30L, MIR639, TRRAP,
PROX2, MIR4271, RHOBTB1, KIF24, MIR1226, ZNF212, OVOL3, KLHL10, BICD2, DNLZ, NDUFA8, SLC27A4, FAM133B, KDM3B, ACAD9, OSGEP, NARF-IT1, TSPYL4, SLC17A7, PFKFB4, ZDHHC14, ZNF445, RABAC1, TEX28, CFAP96,
HDAC3, ACIN1, DAPK2, TIMM50, CDK5R1, NRL, ZNF398, RBM23, ACSL1, CAPN11, CFAP61, EXO1, UBE2D2, CXXC5, VASH1, GCDH, GSTM2, RING1, DHX8, FBXO41, C19orf47, C19orf12, ZNF584, CIART, SAMTOR,
ABCC5, DNAJC18, MSH3, ZSCAN21, TSTD2, ABCG5, LSM14A, FCMR, DNAJC30, MIR1292, RBM15B, PURA, NCBP1, IL17RB, VMA12, ZBTB9, MIR632, SLC51A, GRAMD1A, ZNF17, DTD2, CUL1, KIF26B, NFYA, METTL3,
LOC100288842, FAM76A, ZBED8L, CNIH3, INKA2, C9orf78, MYB, ABHD5, TBC1D2B, HCG18, ZNF22, MAVS, CIBAR1, NUP205, ZNF786, ASIP, FRAT2, DZANK1, APBA1, ZNF483, HILPDA, DHX16, CNP, SLC12A8, MSL1,
MAPKAPK2, TP53RK, TPST2, POLR2I, FBXO38, ZNF70, FEM1A, GTPBP10, ZXDC, TLE3, CPSF4, THTPA, INIP, POLR1C, CDCA4, UFSP2, SNORD62B, PSMB5, PRDM1, HEATR5A, CHD4, GCNT1, ATG2B, ZSCAN26, PSTPIP1,
PXYLP1, NCKAP1L, ZBTB43, TAGLN2, MT-TR, FBXO3, STMP1, LOC100506459, RPS10-NUDT3, PDAP1, HOMEZ, CFAP45, TOPBP1, TBCC, MPC1, PLCB2, LCK, PRMT2IP, THEMIS2, MT-TH, CCNE1, SMAD9, CALM1, HSD17B6, SOCS4,
NEDD9, IRGQ, HSP90AB1, G3BP1, URI1, HECW2, GARRE1, USF1, RPS6KA2, GSK3A, USF2, MAPK14, SNORA59A, MRPL14, TTLL5, RPP40, ZNF219, RBM27, SLC35B4, KDM7A-DT, DDX24, CHCHD3, AFAP1L2, RPGR, TCAF2,
LSM11, SAFB, TMEM151B, MOCS3, BOC, GRPEL2, AKT2, KAT14, ARMC8, TOMM20L, TMEM131L, PLA2G12A, CDC5L, FANCM, MATR3, IRF2BP1, PSMC3IP, TMEM97, SULT1A3, COG5, TRIM32, ABITRAM, RAB2B, CPED1, SMARCE1,
BRIP1, EFCAB13, NDUFAF5, DMAC2L, ELP6, RNF41, LRP2BP, RINT1, SNRK, RBM28, ANKRD37, CRSP8P, PPM1D, DIPK1A, MKRN2, ABL1, ATP6V1F, KDM2B, SNORA17A, PPP2CA, CENPP, SLC39A3, CYREN, EPM2A, ZNF576,
MIPEPP3, CFAP210, CAMSAP1, GID8, ATOH8, RFK, SAYSD1, PTRH1, GDAP1, TMEM203, MIR4658, HNRNPC, DCAF11, IFT22, UCKL1, AFG3L2, RAB23, ZNF322, ARAP3, ENDOG, IFT20, METTL2B, CCDC43, FAM78A, NXPH4,
BUD23, SRF, BCL2L2, COPRS, ZNF749, C6orf62, PGBD1, STAB1, PARS2, DTX3, KLC1, NAT10, PSMA3-AS1, SIVA1, SURF2, MGC16142, FNTB, TTPAL, RAP1GAP2, NDRG2, DCAF13P3, CCNB1IP1, MACROH2A1, TBCEL, ATXN7L3,
KLHL3, ZNF207, COMMD10, ZNF519, EFCAB10, NLK, ELOF1, PFDN6, RYBP, TKTL1, TMEM253, TBKBP1, SNAPC3, MDP1, MDS2, SMUG1, DDRGK1, C3orf62, ACOX2, NUBPL, CD99, GLIPR2, MIR3917, CGNL1, ACMSD,
HIF1A-AS2, LCMT2, SUV39H2, GFM2, MXRA7, NECTIN4, BEGAIN, HBS1L, POLR3F, TEX2, TSGA13, WDR88, MBD4, BRD1, TEX10, MARK3, PPP1R8, DOCK11, XRCC2, SOX7, DIP2B, ACSF2, SH3PXD2B, C9orf152, CHSY1,
NVL, SIN3B, DUSP2, CALD1, RAPGEF2, PNP, ZCCHC10, TNS1, PCCB, PIGW, ISY1-RAB43, LOC100093631, PHF2, ABCD4, ZSCAN9, CREB1, GLO1, QTMAN, KDM4B, CHURC1-FNTB, ATXN3, NID2, IPPK, PLCG1, RIMS3,
TCF19, GMPR2, ZGRF1, SLC71A2, FASTKD1, MLLT3, METTL17, ZSWIM9, CISH, ZNF830, TENT5C, PIP4K2B, PKD2L2, UTP15, YLPM1, CDC37, RASSF2, SH2D2A, DHRS4L1, MIR3940, NDUFA13, KRIT1, POLR2J, UBA2, RABGEF1,
FIRRM, AMPD3, CLCN4, C19orf25, FNDC5, HK1, MED27, LSM14B, CBX2, GPI, TRIM24, LOC100127974, C6orf47, SNORD35B, ARHGEF6, RABIF, UBTF, FBN1, ZBTB22, CCNE2, ZFR2, ARF5, MAP3K10, CAMKK1, UBLCP1,
BEND3, CNTD1, BRME1, CHD6, TTC28, CHAF1A, ZNF230, ZCCHC9, YBX2, HAUS8, MEA1, DDX52, TEFM, FBXO16, MEX3A, CCNC, UBR7, RASIP1, BAZ1B, LCTL, ANP32B, CASP3, SDAD1, PET117, LOC100128361,
STAC2, ATP5MF, GRK5, TSEN2, PRIM2, RTKN2, NECTIN1, UBE2M, SMIM13, MIR3655, NOTCH1, ISY1, RRP36, PHF5A, SENP5, TTF1, FPGS, MED1, MSH4, CAMK1D, MPV17L2, ZNF148, CACNB4, APC, HNRNPA3,
IGF2BP1, NCOA5, PIH1D1, PSME3, BRD3OS, ZMIZ1, PAPOLA, ORC5, RPS10, ZFP30, EXOSC3, PITX1, PDCL3, GTF2IRD1P1, ZNF833P, NAB2, ZYG11B, ANKRD27, SLC23A1, MMUT, CIPC, CPS1, PIK3R4, STX17, ZNF552,
MRPL52, ZNF704, LOC341056, LSM12, SHROOM2, PRR29, WIPF1, MSI1, UBE2MP1, KLC4, E2F3, CRLF3, IRAG1, ZNF93, TOR1A, HSP90AB3P, DYNC2I1, RALGDS, LSMEM1, SLC25A29, ZBED8, LINC00641, BMF, LOC100506458, HNRNPAB,
SMU1, ZSCAN22, SNORD88B, BTBD7, RBM38, ARG2, TMEM183BP, TYW1, ST6GALNAC2, WEE1, SNRPE, RETREG1, VRK1, KLHL41, AGK, MUM1, SPIN1, SIMC1, CA12, MGC27345, GLT8D2, IFT56, CEP63, PTK7, GATAD2B,
ZSCAN12, CEP78, PURB, CRNKL1, ZNF35, HIPK2, ZNF526, RHOT1, IGFBP7, ZNF92, ZKSCAN4, LOC100506985, POLH, KLHL11, SUMF1, LINC00987, RNF24, LOXL3, SMC2, GPR156, ME1, MAP3K20, MED22, SPICE1, CDK20,
CACNA1I, GATAD1, TRA2B, PPP4R3A, FAM20A, NOL6, KMT2C, ANKRD54, UBE3C, DBR1, PFKFB3, MCM3, CARD6, LCP1, C22orf15, AMIGO1, ALKBH4, CRLS1, KCTD6, MSI2, DNAAF2, RUVBL1, MIR1181, FOXO3, GAB1,
LUZP6, MTPN, AKAP5, INPP4A, MCM8, SCFD1, ATRIP, BRCA1

Gene set: KP-3
Human pancreatic cancer cell line, obtained from liver metastases of pancreatic tumors. (BRENDA Tissue and Enzyme Source Ontology, BTO_0003551)
